Organism: Mus musculus (genes given as human orthologs)
Source: Harmonizome dataset MPO Gene-Phenotype Associations
Set type: phenotype
Association: gene-phenotype associations from phenotyping studies of knockout mice
Measurement: association by various assays depending on phenotype

Genes (273):
A2M, ABCA2, ABCB6, ABCC1, ABCC10, ABCC4, ACADVL, ACE2, ACHE, ADAM17, ADGRV1, ADH1C, ADH5, ADH7, ADIPOQ, ADORA2B, AGTR2, AHR, AIFM1, ALS2, AMACR, ANGPTL4, ANXA1, APOD, AQP3,
ARX, ASGR1, ASGR2, ATF6, ATP2A2, B3GNT6, BCHE, BCL3, BDKRB2, BLMH, BRCA1, C3, C3AR1, C4A, C5AR1, CACNA1A, CAV1, CD19, CD226, CD36, CD3E, CD44, CDKN1A, CERK, CFP,
CLCN3, CLEC4M, CLEC7A, CNR1, CPA3, CPB2, CR2, CRLF2, CTH, CTNNA3, CUZD1, CX3CR1, CYP2E1, DCLRE1A, DHX58, DOCK2, DUSP1, EDN2, EIF2AK2, EIF2AK4, ENPP1, ERCC1, ESR2, F13A1, F8,
F9, FABP3, FADS1, FADS2, FAH, FAIM, FAS, FFAR2, FOXO3, FOXP3, FPR2, FYN, G6PC3, GCLM, GDF15, GLP2R, GNAI2, GPX3, GRM7, GSTA3, GSTZ1, GUCY1A1, GZMB, HCST, HGFAC,
HMOX2, HP, HSPA1B, HSPA4L, HSPB8, HTR2C, HTR7, HTT, IFIH1, IFNG, IFNGR1, IGHG1, IL10, IL12A, IL12B, IL23A, IL25, IL27RA, IL6, IL6ST, ING4, IP6K2, IRF1, IRF8, ITGB1BP2,
IVNS1ABP, JAM2, KCNJ11, KCNJ8, KCNK2, KCP, KIT, KL, KLF15, KLK8, LAMA4, LASP1, LAT2, LCN2, LEPR, LGALS3, LTA, LTB, LY75, MAP2K3, MAP3K1, MAP3K8, MARCO, MBOAT4, MBTPS1,
MECOM, MERTK, MGMT, MIR144, MIR451A, MLXIPL, MMP7, MMP9, MPO, MST1R, MUC2, MUS81, MX1, MYLK3, NCF1, NFE2, NFE2L2, NFKB2, NLRP6, NOD2, NOS2, NOTCH3, NPAS4, NPY2R, NR1H2,
NR1H3, NR1H4, NRG1, NRP2, OTC, PARG, PARP1, PCSK1, PDCD1LG2, PENK, PEX7, PGAP3, PGLYRP1, PGLYRP2, PGLYRP3, PGLYRP4, PIK3CG, PLCL1, PLG, PNPLA6, PNPLA8, POSTN, PPARA, PPARG, PPARGC1A,
PRF1, PRKN, PROS1, PROZ, PTGS1, PTGS2, RAC2, RAD54B, RAD54L, RAF1, RALBP1, RB1, REG1B, RGN, RGS4, RHBDD3, RHCG, RRAGA, RYR1, RYR2, SCN5A, SDC4, SELENOP, SERPINA10, SERPINE1,
SGCD, SIRT2, SKIL, SLC19A2, SLC22A4, SLC4A1, SLC5A7, SLPI, SMARCAL1, SOCS1, SOD1, SOD3, SPP1, SRXN1, STAT3, STIP1, TGM2, THBD, TIGAR, TIMP1, TIMP3, TIMP4, TIRAP, TLR2, TNF,
TNFAIP3, TNFRSF1A, TNFSF10, TNXB, TP53, TP53INP1, TPMT, TRAFD1, TRPM7, TSLP, TXNIP, UIMC1, UTRN, VASN, VCL, VDR, VIM, VSIG4, VTCN1, WIF1, YIPF6, YWHAQ, ZNF148

Gene list: increased sensitivity to induced morbidity/mortality
decrease in the amount of an external agent required to cause death or diseased state (Mammalian Phenotype Ontology, MP_0009763)
Link: http://www.informatics.jax.org/searches/Phat.cgi?id=MP:0009763
